# autosomal dominant nonsyndromic deafness 23

Organism: Mus musculus
Source: Alliance of Genome Resources disease annotations
Evidence codes: IEA electronic annotation

An autosomal dominant nonsyndromic deafness that is characterized by prelingual onset with high frequency progressive hearing loss and has material basis in mutation in the SIX1 gene on chromosome 14q23.

Associated genes (1):
- Six1 (sine oculis-related homeobox 1): implicated via orthology, IEA based on SIX1 (Hsa)

Identifier: DOID:0110553
Synonyms: autosomal dominant deafness 23; AUTOSOMAL DOMINANT NONSYNDROMIC HEARING LOSS 23; deafness, autosomal dominant nonsyndromic sensorineural 23; DFNA23
Parent terms: is a autosomal dominant nonsyndromic deafness
